Organism: Homo sapiens
Source: TransmiR v3, ChIP-seq

Level 1: binding at a predicted promoter (40):
hsa-let-7a-3, hsa-let-7b, hsa-mir-10395, hsa-mir-10396b, hsa-mir-10400, hsa-mir-10401, hsa-mir-12126, hsa-mir-12136, hsa-mir-1244-1, hsa-mir-1258, hsa-mir-1302-10, hsa-mir-146b, hsa-mir-21, hsa-mir-2467, hsa-mir-3124, hsa-mir-3202-1, hsa-mir-3619, hsa-mir-3648-1, hsa-mir-3675, hsa-mir-3686, hsa-mir-3928, hsa-mir-4440, hsa-mir-4441, hsa-mir-4508, hsa-mir-4522,
hsa-mir-4763, hsa-mir-5004, hsa-mir-5087, hsa-mir-548aw, hsa-mir-564, hsa-mir-5693, hsa-mir-5708, hsa-mir-6077, hsa-mir-632, hsa-mir-6515, hsa-mir-6724-1, hsa-mir-6724-3, hsa-mir-6724-4, hsa-mir-6796, hsa-mir-6859-2

Level 2: binding at a promoter supported by high-throughput data (51):
hsa-mir-25 hsa-mir-1254-1 hsa-mir-6800 hsa-mir-4727 hsa-mir-6848 hsa-mir-647 hsa-mir-6831 hsa-mir-4485 hsa-mir-6803 hsa-mir-4723 hsa-mir-4685 hsa-mir-93 hsa-mir-6501 hsa-mir-4744 hsa-mir-6859-3 hsa-mir-4434 hsa-mir-3150a hsa-mir-5187 hsa-mir-636 hsa-mir-6884 hsa-mir-6759 hsa-mir-3917 hsa-mir-6804 hsa-mir-4775 hsa-let-7i
hsa-mir-1180 hsa-mir-1914 hsa-mir-3662 hsa-mir-30d hsa-mir-6802 hsa-mir-6854 hsa-mir-4750 hsa-mir-324 hsa-mir-320a hsa-mir-30b hsa-mir-943 hsa-mir-3909 hsa-mir-6516 hsa-mir-1278 hsa-mir-4745 hsa-mir-6125 hsa-mir-6847 hsa-mir-3130-2 hsa-mir-548e hsa-mir-6785 hsa-mir-4482 hsa-mir-3198-2 hsa-mir-6766 hsa-mir-106b hsa-mir-4720
hsa-mir-6752

Transcription factor: ICE1 (interactor of little elongation complex ELL subunit 1)
